microRNA set: GO0008289 lipid binding
Species: Homo sapiens
Database: miEAA, miRWalk GO mature

microRNAs (126):
hsa-miR-505-3p, hsa-miR-29b-3p, hsa-miR-126-3p, hsa-miR-3934-5p, hsa-miR-143-3p, hsa-miR-137-3p, hsa-miR-99a-5p, hsa-miR-132-3p, hsa-miR-30a-5p, hsa-miR-122-5p, hsa-miR-550a-5p, hsa-miR-26b-5p, hsa-miR-99b-3p, hsa-miR-15b-5p, hsa-miR-15a-5p, hsa-miR-181b-5p, hsa-miR-124-3p, hsa-miR-423-3p, hsa-miR-331-3p, hsa-miR-494-3p, hsa-miR-375-3p, hsa-miR-26a-2-3p, hsa-miR-361-3p, hsa-miR-365a-3p, hsa-miR-125a-5p,
hsa-miR-128-3p, hsa-miR-548d-5p, hsa-miR-766-3p, hsa-miR-1301-3p, hsa-miR-30c-5p, hsa-miR-145-5p, hsa-miR-214-3p, hsa-miR-877-3p, hsa-miR-148b-3p, hsa-miR-149-5p, hsa-miR-193b-3p, hsa-miR-708-5p, hsa-miR-92a-3p, hsa-miR-25-3p, hsa-miR-320c, hsa-miR-9-5p, hsa-miR-7-5p, hsa-miR-18b-5p, hsa-miR-760, hsa-miR-125b-5p, hsa-miR-423-5p, hsa-miR-1-3p, hsa-miR-18a-5p, hsa-miR-20a-5p, hsa-miR-19b-3p,
hsa-miR-296-5p, hsa-miR-629-5p, hsa-let-7b-5p, hsa-miR-181a-5p, hsa-miR-224-5p, hsa-miR-216a-5p, hsa-miR-215-5p, hsa-miR-935, hsa-let-7a-5p, hsa-miR-877-5p, hsa-miR-519a-3p, hsa-mir-106b, hsa-miR-361-5p, hsa-miR-196b-5p, hsa-miR-142-3p, hsa-miR-373-3p, hsa-miR-504-5p, hsa-miR-1296-5p, hsa-miR-335-5p, hsa-miR-196a-5p, hsa-miR-146b-5p, hsa-miR-26a-5p, hsa-miR-320a-3p, hsa-let-7e-5p, hsa-miR-101-3p,
hsa-miR-1226-3p, hsa-miR-18a-3p, hsa-let-7c-5p, hsa-miR-1908-5p, hsa-miR-217-5p, hsa-miR-615-3p, hsa-miR-519d-3p, hsa-miR-339-5p, hsa-miR-29a-3p, hsa-miR-296-3p, hsa-miR-330-5p, hsa-miR-100-5p, hsa-miR-330-3p, hsa-miR-10b-5p, hsa-miR-34a-5p, hsa-miR-141-3p, hsa-miR-186-5p, hsa-miR-107, hsa-miR-92b-3p, hsa-miR-652-3p, hsa-miR-378a-5p, hsa-miR-23a-3p, hsa-miR-23b-3p, hsa-miR-155-5p, hsa-miR-19a-3p,
hsa-miR-93-5p, hsa-miR-484, hsa-miR-106b-5p, hsa-miR-1229-3p, hsa-miR-98-5p, hsa-miR-192-5p, hsa-miR-1260b, hsa-miR-519c-3p, hsa-miR-21-5p, hsa-miR-144-3p, hsa-miR-130b-3p, hsa-miR-185-5p, hsa-miR-22-3p, hsa-miR-324-3p, hsa-mir-106a, hsa-miR-221-3p, hsa-miR-103a-3p, hsa-miR-16-5p, hsa-miR-320b, hsa-miR-191-5p, hsa-miR-17-5p, hsa-miR-140-3p, hsa-miR-28-3p, hsa-miR-744-5p, hsa-miR-222-3p,
hsa-miR-30c-2-3p
